# rhombomere

Organism: Danio rerio
Source: FishEnrichr library Phenotype GeneRIF Predicted zscore
Set type: genes predicted for the term from their co-expression with genes already linked to it

Genes (100):
lfng smarcc1a lamb1a nog1 vox elavl1a cdx4 frem1b dkc1 myf5 ube2ib pes1 lama1 cyp26a1 snai1a sae1 ssrp1a paics fgf3 her8a rad21a ruvbl2 yap1 meis3 actl6a
hdac1 her1 ddx39ab cyp2aa9 fgf8a ybx1 snu13b sec31a etv4 eftud2 ajuba metap2b cers2b vangl2 hoxd4a ewsr1a sall4 apela rbmx gli2b rax wnt5b ror2 cdkn1ca selenoh
ephb4b smarca4a fgfr1a hes6 greb1 tbx16 ctcf znf503 smo ttk ccnd1 gspt1l hes3 ezh2 nusap1 ptch2 sox11b panx1a gpc4 prps1a esco2 alcamb dvl2 fzd7b akap12b
hcfc1a pnn ddx27 foxi1 rac1a prim1 nucleolin bms1 lig3 ncaph neurog1 e2f7 igf2bp1 slc43a1a dld arf1 rarab olig4 gar1 id1 chd7 fbl pou5f3 fzd7a meox1
